# 427 min post first-cleavage Ce

Organism: Caenorhabditis elegans
Source: WormBase development annotations

The time period encompassing the 427th minute post first cleavage at 20 Centigrade with respect to Sulston's lineage tree.

Genes expressed at this stage: WBPaper00040986 (56):
- zip-8 (bZIP transcription factor 8)
- ceh-41 (Homeobox domain-containing protein)
- cdc-5L (Cell division cycle 5-like protein)
- rad-54.L2 (Helicase ARIP4;Helicase ATP-binding domain-containing protein)
- ceh-16 (Homeobox protein engrailed-like ceh-16)
- C50F7.5 (Basic proline-rich protein)
- madf-10 (MADF domain-containing protein)
- C25D7.10 (TPT domain-containing protein)
- nhr-23 (Nuclear hormone receptor family member nhr-23)
- ges-1 (Gut esterase 1)
- gadr-1 (pseudo)
- nfyb-1 (Nuclear transcription factor Y subunit nfyb-1)
- cnd-1 (Neurogenic differentiation factor 1)
- rbm-26 (C3H1-type domain-containing protein;RRM domain-containing protein)
- pha-4 (Defective pharyngeal development protein 4)
- elt-6 (Transcription factor elt-6)
- mab-5 (Homeobox protein mab-5)
- myrf-2 (Myelin regulatory factor homolog 2, N-terminal)
- tbx-8 (T-box transcription factor tbx-8)
- pal-1 (Homeobox protein pal-1)
- alr-1 (Homeobox ARX homolog alr-1)
- R144.3 (C2H2-type domain-containing protein)
- dhhc-10 (Palmitoyltransferase)
- egl-5 (Homeobox protein egl-5)
- sup-37 (C2H2-type domain-containing protein)
- swsn-7 (ARID domain-containing protein;SWI/SNF chromatin remodeling complex subunit swsn-7)
- nhr-68 (NR LBD domain-containing protein;Nuclear hormone receptor family member nhr-68)
- elt-1 (GATA-type domain-containing protein;Transcription factor elt-1)
- ceh-43 (Homeobox domain-containing protein;Homeobox protein ceh-43)
- cep-1 (Transcription factor cep-1)
- unc-130 (Forkhead box protein unc-130)
- saeg-2 (Suppressor of activated egl-4 protein 2)
- glp-1 (glp-1/Notch intracellular domain)
- nhr-25 (Nuclear hormone receptor family member nhr-25)
- ttx-3 (LIM/homeobox protein ttx-3)
- die-1 (C2H2-type domain-containing protein)
- dsl-1 (Delta-like protein dsl-1)
- ceh-6 (Homeobox protein ceh-6)
- lin-26 (Transcription factor lin-26)
- fkh-4 (Forkhead box protein fkh-4)
- nhr-49 (NR LBD domain-containing protein;Nuclear hormone receptor family member nhr-49)
- mnm-2 (Zinc finger protein mnm-2)
- ama-1 (DNA-directed RNA polymerase II subunit RPB1)
- nhr-171 (Nuclear receptor domain-containing protein)
- tps-2 (Alpha,alpha-trehalose-phosphate synthase;Trehalose-6-phosphate phosphatase C-terminal domain-containing protein)
- lsy-27 (Zinc finger protein lsy-27)
- sdz-28 (BTB domain-containing protein)
- pgp-3 (Multidrug resistance protein pgp-3)
- attf-4 (AT hook-containing protein attf-4)
- nhr-69 (Nuclear hormone receptor family member nhr-69)
- eor-1 (C2H2-type domain-containing protein;Zinc finger protein)
- F21D5.9 (C2H2-type domain-containing protein)
- egl-27 (Egg-laying defective protein 27;GATA-type domain-containing protein)
- ceh-21 (Homeobox protein ceh-21)
- lin-39 (Homeobox protein lin-39)
- moe-3 (CCCH-type zinc finger protein moe-3)

Identifier: WBls:0000538
Parent terms: is a occurrent; is a C. elegans life stage occurring during 1.5-fold embryo; part of 1.5-fold embryo Ce
